# ZNF274 (zinc finger protein 274)

Organism: Homo sapiens
Source: DoRothEA
Confidence scale: A (highest, curated) to E (lowest, predicted from motifs or co-expression)

Confidence C, negative mode of regulation (18):
- CACNA1D (calcium voltage-gated channel subunit alpha1 D)
- NAT1 (N-acetyltransferase 1)
- SLC25A37 (solute carrier family 25 member 37)
- TJP2 (tight junction protein 2)
- TNFAIP8 (TNF alpha induced protein 8)
- TNFRSF10B (TNF receptor superfamily member 10b)
- ZNF12 (zinc finger protein 12)
- ZNF121 (zinc finger protein 121)
- ZNF26 (zinc finger protein 26)
- ZNF263 (zinc finger protein 263)
- ZNF317 (zinc finger protein 317)
- ZNF397 (zinc finger protein 397)
- ZNF529 (zinc finger protein 529)
- ZNF567 (zinc finger protein 567)
- ZNF577 (zinc finger protein 577)
- ZNF84 (zinc finger protein 84)
- ZNF841 (zinc finger protein 841)
- ZSCAN18 (zinc finger and SCAN domain containing 18)
